HP_VARICOCELE
Homo sapiens, MSigDB 2026.2.Hs, Human Phenotype Ontology

Varicocele. A varicocele is a widening of the veins along the spermatic cord, leading to enlarged, twisted veins in the scrotum, and manifested clinically by a painless testicle lump, scrotal swelling, or bulge in the scrotum. [https://orcid.org/0000-0002-0736-9199]

Exact source: HP:0012871

Members (12):
- BRCA2 (BRCA2 DNA repair associated)
- CTR9 (CTR9 component of Paf1/RNA polymerase II complex)
- DIS3L2 (DIS3 like 3'-5' exoribonuclease 2)
- GPC3 (glypican 3)
- H19 (H19 imprinted maternally expressed transcript)
- POU6F2 (POU class 6 homeobox 2)
- PTEN (phosphatase and tensin homolog)
- REST (RE1 silencing transcription factor)
- SRCAP (Snf2 related CREBBP activator protein)
- TRIM28 (tripartite motif containing 28)
- TRIP13 (thyroid hormone receptor interactor 13)
- WT1 (WT1 transcription factor)
